Organism: Rattus norvegicus
Source: Gene Ontology annotations
Aspect: molecular function
Evidence codes: IEA electronic annotation; ISO sequence orthology

Genes annotated directly (1):
- Arsa (arylsulfatase A): enables, IEA; ISO

GO term: cerebroside-sulfatase activity
Catalysis of the reaction: a cerebroside 3-sulfate + H2O = a cerebroside + sulfate.
Identifier: GO:0004098
Synonyms: cerebroside-sulphatase activity
Parent terms: is a sulfuric ester hydrolase activity
